# phosphocholine

Organism: Homo sapiens
Source: Harmonizome dataset GeneRIF Biological Term Annotations
Set type: biological term
Association: gene-biological term associations from literature-supported statements describing functions of genes
Measurement: association by literature curation

The phosphate of choline; and the parent compound of the phosphocholine family. (Chemical Entities of Biological Interest Ontology, CHEBI_18132)

Genes (11):
GNA12 CRH AKT1 MAPK1 CASR KCNH2 PIK3CG CRP MAPK3 CHKA CFH
